Organism: Homo sapiens
Source: Enrichr library Rare Diseases AutoRIF ARCHS4 Predictions
Set type: genes associated with a disease
Resource: https://amp.pharm.mssm.edu/geneshot/

Genes (200):
ABCC1, ABCD1, AC013461.1, ACADVL, ACO2, ACP2, ACTN2, AKT1, AKT1S1, ALDH4A1, ALPK3, ANO6, ANXA11, ARHGAP31, ARHGEF10L, ARHGEF11, ATP13A3, ATP2A2, CAPNS1, CASQ2, CAST, CD151, CD81, CDC42BPB, CEBPB,
CENPB, CHMP4B, CHPF2, CKMT2, CLCN7, CLPTM1, CLUH, CMYA5, CREG1, CSRP3, CTSB, CTSD, CTSZ, CYFIP1, DAPK3, DCAF6, DES, DLST, DNASE1L1, DUSP3, EHBP1L1, EMILIN2, ENG, ERF, ESRRA,
FABP3, FAM20C, FCGRT, FHOD1, FLII, FURIN, FYCO1, GAA, GNS, GRINA, GRN, GSN, H6PD, HDLBP, HEXB, HHATL, HRC, HSPB7, IGF2R, INF2, INPPL1, ITGA7, ITGB5, JPH2, KIF13A,
KIF1C, LAMB2, LAMP1, LDB3, LDHD, LHFPL2, LIMS2, LMOD2, LRP1, MAFK, MAN2B1, MAP4, MAP7D1, MAPKAPK2, MB, METRNL, MFN2, MGAT1, MGAT4B, MMP14, MOGS, MYBPC3, MYH7, MYH9, MYL3,
MYO18A, MYO1C, MYO9B, MYOM1, MYOM2, MYOZ2, MYZAP, NAGLU, NCOR2, NDST1, NECTIN2, NFE2L1, NIBAN2, NOMO1, NOP9, NRAP, NUCB1, OBSCN, OGDH, OGFR, P4HB, PACSIN2, PACSIN3, PALM2AKAP2, PDE4DIP,
PLEKHM2, PLN, PLXNB2, PLXND1, PNPLA6, POPDC2, PPIF, PPP1R12B, PPP1R12C, PRKACA, PSAP, PXDC1, RAB35, RAB5C, RAPGEF1, RHOQ, RNH1, RRAS, RRBP1, RXRA, SAMD4A, SBNO2, SCN5A, SDF4, SEC61A1,
SLC12A4, SLC15A3, SLC16A3, SLC38A10, SLC39A7, SLC41A1, SLC4A2, SMG5, SMYD1, SNTA1, SPHK1, SPSB1, SQSTM1, SRC, SRL, STEAP3, STYXL2, SUPT6H, SVIL, SYNPO, SZRD1, TAOK2, TCAP, TFE3, TLN1,
TMBIM1, TMEM127, TMEM63B, TNIP1, TNNC1, TNNT2, TNS1, TNS3, TOM1, TPCN1, TPD52L2, TRIP10, TSPAN4, TSPAN9, UBTD1, UNC45B, UPF1, WDR1, WDR81, WI2-1896O14.1, XIRP1, ZBTB47, ZDHHC5, ZNF710, ZNF865

Set: Aortic valve stenosis
